Curated Gene Ontology annotations of one organism
Evidence codes: IDA direct assay; ISS sequence or structural similarity

cellulose catabolic process (biological process, GO:0030245)
- SAM23877_1271 (Lytic cellulose monooxygenase): involved in, IDA PMID:28366436

chitin catabolic process (biological process, GO:0006032)
- SAM23877_0645 (Lytic chitin monooxygenase): involved in, IDA PMID:28366436

terpene metabolic process (biological process, GO:0042214)
- SAM23877_0409 (2-methylisoborneol synthase): involved in, IDA PMID:18492804
- SAM23877_0410 (Geranyl diphosphate 2-C-methyltransferase): involved in, IDA PMID:18492804

C-methyltransferase activity (molecular function, GO:0008169)
- SAM23877_0410: enables, ISS PMID:18492804

S-adenosylmethionine-dependent methyltransferase activity (molecular function, GO:0008757)
- SAM23877_0410: enables, ISS PMID:18492804

cellulose binding (molecular function, GO:0030248)
- SAM23877_1271: enables, IDA PMID:28366436

chitin binding (molecular function, GO:0008061)
- SAM23877_0645: enables, IDA PMID:28366436

copper ion binding (molecular function, GO:0005507)
- SAM23877_0645: enables, ISS
- SAM23877_1271: enables, ISS

monooxygenase activity (molecular function, GO:0004497)
- SAM23877_0645: enables, IDA PMID:28366436
- SAM23877_1271: enables, IDA PMID:28366436

terpene synthase activity (molecular function, GO:0010333)
- SAM23877_0409: enables, ISS PMID:18492804

Organism: Streptomyces ambofaciens ATCC 23877
